Organism: Homo sapiens
Source: Rat Genome Database disease ontology annotations
Evidence codes: EXP inferred from experiment; IAGP association of genotype and phenotype

Genes annotated directly (1):
- MYH9 (myosin heavy chain 9): EXP from CTD; IAGP from ClinVar; IAGP from OMIM; 10 more

Disease: autosomal dominant nonsyndromic deafness 17
An autosomal dominant nonsyndromic deafness that is characterized by postlingual onset with high frequency progressive hearing loss and has material basis in mutation in the MYH9 gene on chromosome 22q12.
Identifier: DOID:0110548
Synonyms: autosomal dominant deafness 17; AUTOSOMAL DOMINANT NONSYNDROMIC HEARING LOSS 17; deafness, autosomal dominant nonsyndromic sensorineural 17; DFNA17; late-onset progressive hereditary hearing impairment due to cochleosaccular degeneration
Parent terms: is a autosomal dominant nonsyndromic deafness; is a MYH-9 related disease
